15817677-TableS2b
Homo sapiens, Harmonizome dataset GeneSigDB Published Gene Signatures

Study: PMID:15817677
Link: http://genesigdb.org/genesigdb/signaturedetail.jsp?signatureId=15817677-TableS2b
Set type: PubMedID
Association: gene-PubMedID associations by PubMedID of publication reporting gene signature
Measurement: association by data aggregation

Genes (48):
PFN2, TMEM147, KRT10, UBE2D2, CBX7, MOAP1, ZHX2, SLC35D2, PFKP, LYRM1, GTF3A, DDX19A, EID1, ZMYND11, YY1, ADTRP, PPP1R2, XBP1, PLCL2, ATP6V1G1, HSPA4, DEFA3, TSPYL4, PSMD8, TMED10,
YWHAQ, FKBP1B, DCTN3, SOD1, HNRNPU, LDOC1, DDX1, CDK14, PRPS1, MAGED2, TRAPPC8, MRPL40, TMX4, GLO1, XPO1, PARP4P2, TGOLN2, PBX3, NDUFC1, VPS13B, MYLK, ASMTL, JARID2
